Curated Gene Ontology annotations of one organism
Evidence codes: ISS sequence or structural similarity

methionyl-tRNA formyltransferase activity (molecular function, GO:0004479)
- fmt (Methionyl-tRNA formyltransferase): enables, ISS

Organism: Rickettsia australis
